Organism: Mus musculus
Source: miEAA, miRTarBase mature

microRNAs (11):
mmu-miR-466d-5p, mmu-miR-466l-5p, mmu-miR-511-3p, mmu-miR-1198-5p, mmu-miR-466p-5p, mmu-miR-1187, mmu-miR-466e-5p, mmu-miR-1897-5p, mmu-miR-466k, mmu-miR-466i-5p, mmu-miR-466a-5p

microRNA set: Adra1b
